Gene list: Hyperplastic Polyp
Species: Homo sapiens
Database: Enrichr library DisGeNET
Set type: genes associated with a disease
Resource: https://www.disgenet.org

Genes (109):
- KRT7 (keratin 7)
- NAT2 (N-acetyltransferase 2)
- STAT3 (signal transducer and activator of transcription 3)
- HIC1 (HIC ZBTB transcriptional repressor 1)
- EGFR (epidermal growth factor receptor)
- PTEN (phosphatase and tensin homolog)
- NEUROG1 (neurogenin 1)
- AKT1 (AKT serine/threonine kinase 1)
- DVL2 (dishevelled segment polarity protein 2)
- CTSE (cathepsin E)
- OR10A4 (olfactory receptor family 10 subfamily A member 4)
- CALR (calreticulin)
- ATP2A3 (ATPase sarcoplasmic/endoplasmic reticulum Ca2+ transporting 3)
- TMED7-TICAM2 (TMED7-TICAM2 readthrough)
- MLH1 (mutL homolog 1)
- TSPAN1 (tetraspanin 1)
- MUC2 (mucin 2, oligomeric mucus/gel-forming)
- MKI67 (marker of proliferation Ki-67)
- ABO (ABO, alpha 1-3-N-acetylgalactosaminyltransferase and alpha 1-3-galactosyltransferase)
- IHH (Indian hedgehog signaling molecule)
- BGN (biglycan)
- SFRP2 (secreted frizzled related protein 2)
- MUTYH (mutY DNA glycosylase)
- MUC5AC (mucin 5AC, oligomeric mucus/gel-forming)
- MAPK1 (mitogen-activated protein kinase 1)
- NAT1 (N-acetyltransferase 1)
- CASR (calcium sensing receptor)
- OLIG2 (oligodendrocyte transcription factor 2)
- RUNX3 (RUNX family transcription factor 3)
- LGR5 (leucine rich repeat containing G protein-coupled receptor 5)
- ABI1 (abl interactor 1)
- TP53 (tumor protein p53)
- ZNRD2 (zinc ribbon domain containing 2)
- CDX2 (caudal type homeobox 2)
- MIR31 (microRNA 31)
- EGF (epidermal growth factor)
- TFF2 (trefoil factor 2)
- APBA1 (amyloid beta precursor protein binding family A member 1)
- IRF1 (interferon regulatory factor 1)
- PTGS2 (prostaglandin-endoperoxide synthase 2)
- IFI27 (interferon alpha inducible protein 27)
- SHH (sonic hedgehog signaling molecule)
- GAST (gastrin)
- PGPEP1 (pyroglutamyl-peptidase I)
- MUC1 (mucin 1, cell surface associated)
- STK11 (serine/threonine kinase 11)
- NUDT1 (nudix hydrolase 1)
- TFPI (tissue factor pathway inhibitor)
- KRAS (KRas proto-oncogene, GTPase)
- MT-CO2 (mitochondrially encoded cytochrome c oxidase II)
- SOCS1 (suppressor of cytokine signaling 1)
- BRAF (B-Raf proto-oncogene, serine/threonine kinase)
- SERPINA1 (serpin family A member 1)
- ERCC1 (ERCC excision repair 1, endonuclease non-catalytic subunit)
- MRC1 (mannose receptor C-type 1)
- SLC2A1 (solute carrier family 2 member 1)
- MSH6 (mutS homolog 6)
- HPP1
- MGMT (O-6-methylguanine-DNA methyltransferase)
- SULT1A1 (sulfotransferase family 1A member 1)
- APBA2 (amyloid beta precursor protein binding family A member 2)
- CEACAM6 (CEA cell adhesion molecule 6)
- BAAT (bile acid-CoA:amino acid N-acyltransferase)
- PRDX2 (peroxiredoxin 2)
- WIF1 (Wnt inhibitory factor 1)
- TICAM2 (TIR domain containing adaptor molecule 2)
- BCL2 (BCL2 apoptosis regulator)
- HP (haptoglobin)
- CRP (C-reactive protein)
- MIR21 (microRNA 21)
- KLK3 (kallikrein related peptidase 3)
- EPHB2 (EPH receptor B2)
- CCKBR (cholecystokinin B receptor)
- DCTN6 (dynactin subunit 6)
- TRIM21 (tripartite motif containing 21)
- TLR7 (toll like receptor 7)
- S100A8 (S100 calcium binding protein A8)
- PTGS1 (prostaglandin-endoperoxide synthase 1)
- GPI (glucose-6-phosphate isomerase)
- CACNA1G (calcium voltage-gated channel subunit alpha1 G)
- PSMD9 (proteasome 26S subunit, non-ATPase 9)
- GCG (glucagon)
- ITPA (inosine triphosphatase)
- SOCS2 (suppressor of cytokine signaling 2)
- MIB1 (MIB E3 ubiquitin protein ligase 1)
- ERCC2 (ERCC excision repair 2, TFIIH core complex helicase subunit)
- CXCL8 (C-X-C motif chemokine ligand 8)
- TFF1 (trefoil factor 1)
- APC (APC regulator of Wnt signaling pathway)
- TPMT (thiopurine S-methyltransferase)
- PDX1 (pancreatic and duodenal homeobox 1)
- KRT20 (keratin 20)
- MUC6 (mucin 6, oligomeric mucus/gel-forming (gene/pseudogene))
- MMP7 (matrix metallopeptidase 7)
- CP (ceruloplasmin)
- CDKN2A (cyclin dependent kinase inhibitor 2A)
- GSN (gelsolin)
- DEFA5 (defensin alpha 5)
- TFF3 (trefoil factor 3)
- PDCD4 (programmed cell death 4)
- ERCC5 (ERCC excision repair 5, endonuclease)
- GPT (glutamic--pyruvic transaminase)
- SOCS3 (suppressor of cytokine signaling 3)
- GLI1 (GLI family zinc finger 1)
- TMED7 (transmembrane p24 trafficking protein 7)
- DLC1 (DLC1 Rho GTPase activating protein)
- MSH2 (mutS homolog 2)
- BRD2 (bromodomain containing 2)
- KLF4 (KLF transcription factor 4)
